basal cell carcinoma
Homo sapiens, Alliance of Genome Resources disease annotations

A skin carcinoma affecting basal cells.

Identifier: DOID:2513
Synonyms: Basal Cell Cancer; basal cell cancers; basal cell carcinoma of skin; basal cell carcinomas; basal cell epithelioma; Basal Cell Epitheliomas
Parent terms: is a skin carcinoma; is a Basal Cell Neoplasms
Child terms with annotated genes: basaloid squamous cell carcinoma (1); Multiple Basal Cell Carcinoma (5)
Evidence codes: IAGP association of genotype and phenotype; IDA direct assay; IEA electronic annotation; IEP expression pattern

Associated genes (16):
- RPE65 (retinoid isomerohydrolase RPE65): marker, IEP PMID:16181461
- OCA2 (OCA2 melanosomal transmembrane protein): implicated, IAGP PMID:21270109; IAGP PMID:19384953
- RASA1 (RAS p21 protein activator 1): implicated, IAGP PMID:8275088; IAGP
- VDR (vitamin D receptor): implicated, IAGP PMID:22213323 | marker, IEP PMID:15077124
- PTCH2 (patched 2): implicated, IAGP
- CRNKL1 (crooked neck pre-mRNA splicing factor 1): implicated, IAGP PMID:23774526
- SHH (sonic hedgehog signaling molecule): implicated, IDA PMID:23284750
- BAP1 (BRCA1 associated deubiquitinase 1): implicated, IAGP PMID:25080371
- XRCC6 (X-ray repair cross complementing 6): marker, IEP PMID:16497868
- TP53 (tumor protein p53): marker, IEP PMID:10677095 | implicated, IAGP PMID:9539248; IAGP
- OGG1 (8-oxoguanine DNA glycosylase): marker, IEP PMID:22436579
- SMO (smoothened, frizzled class receptor): implicated, IAGP PMID:9422511; IAGP | marker, IEP PMID:10504535
- XRCC5 (X-ray repair cross complementing 5): marker, IEP PMID:16497868
- CTCF (CCCTC-binding factor): implicated, IAGP PMID:27974201
- CTLA4 (cytotoxic T-lymphocyte associated protein 4): implicated, IAGP PMID:19622768
- PTCH1 (patched 1): marker, IEP PMID:10504535 | implicated via orthology, IEA based on Ptch1 (Mmu) | implicated, IAGP

Shown not to apply (1):
- OGG1 : not implicated, IAGP PMID:15466987

Further genes annotated to more specific terms (2):
- SUFU (SUFU negative regulator of hedgehog signaling)
- GLI1 (GLI family zinc finger 1)
